Organism: Homo sapiens
Source: ChEA3 tissue library, fibroblast
Content: genes co-expressed with the factor in samples of this tissue

Co-expressed genes (300):
CCDC57, CTB-159G17.3, DUOX1, AC005086.2, AL645728.1, AL691477.1, AC090154.1, LRMDA, AC093826.1, NECTIN4-AS1, AC004824.1, AC004824.2, TMEM105, TERB2, PRR23C, AC007347.1, IGHVII-30-43, GATA2, RP5-1174J21.1, CTC-281F24.3, RP11-231P20.2, CEACAM22P, BRDT, BNIP3P28, AL353898.1,
IKZF3, TBC1D27P, AC073657.1, AC069542.1, ATP5F1EP2, RP3-499B10.3, TMEM150B, ZNF157, FRMPD3, SLC52A3, TCF23, FANCD2OS, AC008759.1, FBXW10, POTEE, AC004953.1, MEFV, WDR90, MYO1F, TSLIG3C, AC131263.1, RENBP, AL132640.1, RP11-328L11.1, PRSS40A,
DIRAS2, DMC1, SMPD3, CD300LG, TNFSF14, CH17-60O17.11, IGHVII-44-2D, C2orf81, DNAAF1, LILRB1, NLRP12, C2orf80, TRIM58, MAP4K1, RP11-492D6.3, RASL10B, RP11-624J6.2, CD22, RP11-270M14.1, RP11-217O12.1, AC005086.1, CEACAM1, IGHVII-20-3, CCDC142, BICRA,
FGD5P1, RPS6KL1, ZNF169, PTPN7, ABCC10, AL354828.2, CLEC4M, IGHVII-23-1, AL365202.1, PTMAP5, MRPS17P1, FGF22, TTLL10, ZNF556, C5AR1, OR1AB1P, GATD1, INGX, CR1, KLK10, SPACA6, RP11-551L14.4, NYAP2, AL596220.1, GYG2P1,
MTG2, ABHD1, VSTM1, ZNF396, CTB-134H23.3, SEC14L4, DCD, HTR3B, SIDT1, SHCBP1L, SYTL1, STAG3L5P, ZNF321P, ZNF385A, RASGRP3, MAP3K14, TRPM6, TXK, RASGRP4, RP11-454F8.2, WDR97, TMEM266, AC010287.1, LAT, CD84,
TMEM145, WNT9B, RRP12, RP11-809N15.3, CA6, PRRG4, RPS2P7, MDS2, ADGRD2, AC009977.1, RP11-941H19.1, VAV1, CRLF2, AC156455.2, HMGN2P17, TERB1, UGT2B4, AK7, AC092933.4, NCMAP, RP11-307A17.2, FCN1, RP11-235E17.2, IQCC, CARD14,
CABP4, RP13-198D9.4, SPN, LPO, FRMD1, MKRN3, TRIM73, RPS10P5, SREK1, STMND1, LILRA6, CTD-2547L16.3, ACTG1P9, NOS2P3, PSPN, PRR19, MT-CO2, RP11-339B9.1, HSPD1P5, RSPH10B, PSMD10P2, RP11-10G12.2, SMIM5, APOC1P1, HRH4,
RSPH10B2, CLEC3A, CDK10, SPACA7, HAMP, ARL11, PBOV1, ATP1A4, SGSM1, TASL, CCDC200, AL353662.1, BPIFB1, FCAR, ORAI2, HSPE1P10, FPR2, RP11-531F16.3, RHBDF2, CTB-159G17.4, CCDC40, CFAP97D1, CCL22, CTSW, FAM9B,
SH2D3A, GUSBP3, LILRB5, AL354828.1, PLEKHM1P1, CYP1A2, ZNF726, VWA5B1, FAM9C, FMNL1, CATSPERG, TRPV1, MBD1, IL23R, NOTCH4, AC110926.4, GP2, RASSF6, RP11-231P20.6, SRL, GFI1B, KLC3, CHN2, MTCO1P25, TRPM8,
GAPDHP23, CYP2B7P, AGXT, RPS6KA5, FAM131A, ACER1, PYGM, HYAL4, CLEC7A, MYCBPAP, CELA2A, ITGA2B, YWHAQP5, KLRC1, RP1L1, ZNF665, AC243756.1, RP11-846F4.6, CH17-125A10.1, NOTO, FAM221A, ELOCP33, TPO, MROH7-TTC4, NIM1K,
PCDHB19P, RPL21P135, CH17-5A7.1, POLB, BEST2, CDAN1, IYD, ADGRG2, UGT2A1, MAST1, SULT2A1, TTYH1, MAGEB10, CPHL1P, FUT6, FN3K, CDH17, RPL32P33, ST18, RPL21P107, CLVS1, GALNTL5, CD37, CATSPER2, MYL10,
SLC36A3, RP11-346I3.2, UBE2Q2P2, VSIG1, SLC51A, ELMO1, DYDC1, MKRN9P, CHRM5, CYP4F8, FCRL2, LAIR1, VENTXP4, RP11-347J14.4, CDK11A, CCL15, AL356289.1, SLC12A9, SHC1P2, FAM153B, TFR2, RP11-255I10.1, CXCL16, CCL28, CNTNAP3B

Transcription factor: ZNF707 (zinc finger protein 707)
